Organism: Caenorhabditis elegans
Source: WormEnrichr library Coexpression Predicted GO Biological Process 2018
Set type: genes predicted for the term from their co-expression with genes already linked to it

Genes (187):
aat-5, abts-3, ace-2, acy-1, acy-3, acy-4, aex-6, amt-3, atgp-1, avr-15, bar-1, bug-1, C01C4.3, cab-1, cal-4, camt-1, catp-7, cca-1, ccb-1, cccp-1, cdk-14, cdka-1, ceh-14, ceh-18, cha-1,
ckk-1, ckr-2, clip-1, cpna-5, daf-37, daf-5, dgk-1, dlk-1, dop-1, dop-2, dop-3, dop-5, dyc-1, dyn-1, eat-4, egl-10, egl-15, egl-19, egl-2, egl-21, egl-36, egl-8, exc-5, F10E7.9, F21D12.3,
faah-1, fbl-1, flp-1, flp-7, flp-9, frm-3, fut-8, gar-1, gar-2, gbb-1, gbb-2, gcy-28, glc-3, glr-5, gnrr-4, gpa-3, gpa-7, gpcp-1, gtl-1, hda-4, hif-1, hlh-30, ida-1, jnk-1, jph-1,
jun-1, K02E10.7, kcc-2, kin-1, kin-2, kin-29, klu-1, klu-2, kvs-1, lfe-2, lgc-39, lgc-50, lgc-56, lgc-58, lin-14, lin-18, lin-2, lite-1, lron-14, madd-4, marc-5, mec-1, mec-18, mec-4, mec-9,
mef-2, mgl-2, mgl-3, mlk-1, mrp-1, nac-3, nca-2, ncr-1, ncx-4, nep-2, nhr-3, nhr-6, nkb-3, nlg-1, nlp-1, nlp-14, npr-28, npr-3, olrn-1, pde-1, pde-4, pde-6, pdfr-1, pept-3, pkc-1,
plc-1, ptl-1, qui-1, rab-3, ras-1, rbf-1, rga-6, rig-6, rimb-1, sad-1, saeg-1, sbt-1, scd-2, sem-4, slo-1, slo-2, sng-1, snt-1, snt-4, snt-5, snt-7, sol-1, syd-1, tag-180, tax-6,
tbc-16, tmc-1, tom-1, tpa-1, trak-1, trk-1, trp-1, trp-2, twk-17, twk-43, twk-8, tyra-3, ubc-17, unc-10, unc-103, unc-104, unc-13, unc-14, unc-17, unc-18, unc-2, unc-25, unc-36, unc-41, unc-43,
unc-49, unc-53, unc-58, unc-64, unc-7, unc-77, unc-79, unc-80, unc-82, unc-9, vhp-1, zfh-2

Gene list: regulation of intestinal lipid absorption (GO:1904729)
